Streptomyces nodosus subsp. asukaensis: curated Gene Ontology annotations
Source: UniProt-GOA
Evidence codes: EXP inferred from experiment

FMN reductase (NADH) activity (molecular function, GO:0052874)
- asuE2 (NADH-dependent FMN reductase AsuE2): enables, EXP PMID:23890006
